hydroxylysine kinase activity
Xenopus tropicalis, Gene Ontology annotations

Catalysis of the reaction: erythro-5-hydroxy-L-lysine + GTP = 5-phosphonooxy-L-lysine + GDP + 2 H+.

Identifier: GO:0047992
Parent terms: is a phosphotransferase activity, alcohol group as acceptor; is a amino acid kinase activity
Aspect: molecular function
Evidence codes: IEA electronic annotation

Genes annotated directly (1):
- hykk (hydroxylysine kinase): enables, IEA
